Organism: Mus musculus
Source: Gene Ontology annotations
Aspect: biological process
Evidence codes: ISS sequence or structural similarity

Genes annotated directly (1):
- Banf1 (BAF nuclear assembly factor 1): involved in, ISS

GO term: negative regulation of protein ADP-ribosylation
Any process that decreases the frequency, rate or extent of protein ADP-ribosylation. Protein ADP-ribosylation is the transfer, from NAD, of ADP-ribose to protein amino acids.
Identifier: GO:0010836
Synonyms: negative regulation of protein amino acid ADP-ribosylation
Parent terms: is a regulation of protein ADP-ribosylation; is a negative regulation of catalytic activity
